Organism: Homo sapiens
Source: Gene Ontology annotations
Aspect: molecular function
Evidence codes: IEA electronic annotation; NAS non-traceable author statement

Genes annotated directly (1):
- IL11 (interleukin 11): enables, NAS PMID:2145578; IEA

GO term: interleukin-11 receptor binding
Binding to an interleukin-11 receptor.
Identifier: GO:0005142
Parent terms: is a cytokine receptor binding; is a growth factor receptor binding
